Organism: Mus musculus
Source: miEAA, GO Annotations indirect mature

microRNAs (5):
- mmu-miR-1954
- mmu-miR-466g
- mmu-miR-5110
- mmu-miR-743a-3p
- mmu-miR-743b-3p

microRNA set: transcription export complex 2 (GO:0070390)
